Organism: Homo sapiens
Source: Harmonizome dataset Pathway Commons Protein-Protein Interactions
Set type: interacting protein
Association: protein-protein associations from low-throughput or high-throughput protein-protein interaction data
Measurement: association by data aggregation

Genes (790):
ACADM, ACIN1, ACOT13, ACOX1, ACTA2, ACTB, ACTBL2, ACTN1, AGER, AGL, AGO1, AGO2, AGO3, AHCY, AHNAK, AIFM1, ALB, ALDH1B1, ALDH2, ALDH3A2, ALDH9A1, ALDOC, ALMS1, ALYREF, AMPD1,
ANAPC16, ANK2, ANXA1, ANXA2, ANXA4, ANXA7, APOBEC3B, APOH, ARAP1, ARF1, ARHGAP12, ARHGAP20, ASAP1, ASAP2, ASGR1, ATG3, ATG4A, ATG4B, ATG7, ATIC, ATP1A1, ATP5F1A, ATP5F1B, ATP5F1C, ATP5MG,
ATP5PO, BAG4, BCKDHA, BCLAF1, BCR, BEND5, BRIX1, BUB3, C18orf32, C1orf35, C1QBP, CAD, CALML5, CALR, CANX, CAPZA2, CAPZB, CARM1, CAT, CBL, CBLB, CBR3, CBX3, CCT2, CCT3,
CCT4, CCT5, CCT6A, CCT7, CCT8, CD2AP, CD81, CDC37, CDC5L, CDK4, CENPF, CFL1, CHTOP, CIRBP, CIZ1, CKB, CLASRP, CLIC1, CLINT1, CLK2, CLK3, CLTC, CLTCL1, COPB1, COXFA4,
CPSF1, CPSF2, CPSF4, CPSF6, CRKL, CSK, CSNK2A1, CSNK2A2, CSRP1, CSTB, CTPS1, CTSA, CTSD, CTTN, CUL1, CUL3, CYP2C8, CYP4Z2P, DAP3, DARS1, DAZAP1, DCD, DDB1, DDOST, DDX1,
DDX17, DDX20, DDX21, DDX39A, DDX39B, DDX3X, DDX46, DDX5, DDX50, DENND3, DFFA, DGAT2L7P, DHX15, DHX30, DHX8, DHX9, DIAPH1, DIDO1, DLAT, DLD, DNAJA1, DNAJB1, DNAJC10, DNAJC7, DNM1,
DNM2, DNM3, DOCK4, DOCK5, DOCK7, DOK1, DROSHA, DSC2, DSG1, DSP, DUT, DYNC1H1, ECH1, EEF1A1, EEF1A2, EEF1B2, EEF1G, EEF2, EFTUD2, EGFR, EIF4A1, EIF4A3, EIF5A, EIF5A2, ELAVL1,
ELMO2, ENO1, ENO2, EPDR1, EPPK1, EPRS1, EPS15L1, ERH, ERRFI1, ESR1, ETS1, EVA1C, EWSR1, EXOSC2, EXOSC9, EZR, F7, F8, FAM91A1, FASN, FAU, FBXO7, FGD6, FIP1L1, FKBP5,
FLCN, FLG2, FLNA, FLNB, FLNC, FNIP1, FOXK1, FOXK2, FRS2, FTSJ3, FUS, FYCO1, G3BP1, GAB1, GAB2, GABARAP, GABARAPL1, GABARAPL2, GAPDH, GAREM1, GAREM2, GART, GFAP, GIT1, GLUL,
GMDS, GMPS, GPATCH8, GPC6, GRB2, GRWD1, GSN, GSTP1, GTF2I, GYG1, GYS1, H1-10, H1-2, H2AC4, H2BC13, H2BC21, H4C6, HACD3, HADHA, HADHB, HECW2, HGS, HNRNPA0, HNRNPA1, HNRNPA2B1,
HNRNPA3, HNRNPAB, HNRNPC, HNRNPCL1, HNRNPD, HNRNPDL, HNRNPF, HNRNPH1, HNRNPH2, HNRNPH3, HNRNPK, HNRNPL, HNRNPM, HNRNPR, HNRNPU, HNRNPUL1, HNRNPUL2, HP, HPRT1, HSD17B10, HSD17B4, HSP90AA1, HSP90AA2P, HSP90AB1, HSP90AB2P,
HSP90B1, HSPA1B, HSPA1L, HSPA4, HSPA4L, HSPA5, HSPA6, HSPA7, HSPA8, HSPA9, HSPB1, HSPD1, HSPE1, HSPH1, HUNK, HUWE1, IGF2BP1, IGF2BP3, IGHG2, IGHM, IGKV1-5, ILF2, ILF3, IMPDH2, INPPL1,
IPO5, IQCB1, IQGAP2, IQSEC1, IRS1, IRS2, IRS4, JUP, KARS1, KBTBD6, KEAP1, KHDRBS1, KHDRBS3, KHSRP, KIRREL1, KLHL12, KPNA1, KPNA2, KPNB1, KRT1, KRT10, KRT13, KRT14, KRT16, KRT17,
KRT2, KRT24, KRT27, KRT3, KRT4, KRT5, KRT6A, KRT6B, KRT6C, KRT71, KRT75, KRT76, KRT77, KRT82, KRT9, KYAT3, LARP1, LBR, LDHA, LETM2, LGALS3BP, LGALS7B, LGMN, LINC00305, LMNA,
LMNB1, LRCH4, LRRC1, LRRC47, LRRK2, LSM2, LTV1, LUC7L, LUC7L2, LUC7L3, LYAR, MAD2L2, MAGOH, MAP1A, MAP1B, MAP1LC3A, MAP1S, MAP4, MAP4K3, MAP4K5, MAP7D1, MARS1, MAT2A, MATR3, MCCC2,
MCM3, MCM5, MDH2, MDM2, MIF, MKI67, MMS19, MOV10, MRPS11, MRPS14, MRPS22, MSH6, MTAP, MTHFD1, MTHFD1L, MTREX, MYBBP1A, MYCBP, MYCBP2, MYH9, MYL6, MYO1B, NACA, NAP1L1, NAP1L4,
NBR1, NCKAP1, NCOA1, NCOA5, NCOA7, NDUFB9, NEDD4, NEK1, NEK6, NEK9, NFKB1, NIF3L1, NIPSNAP1, NIPSNAP2, NISCH, NME1, NONO, NOP2, NPM1, NSMAF, NUBP2, NUCLEOLIN, NUDT1, NUDT21, NUMA1,
NUP153, NUP210, NUP214, NUP50, NUP62, NUP88, NXF1, OAT, ODR4, PABPC1, PABPC4, PABPN1, PAICS, PCBD1, PCBP1, PCBP2, PCMT1, PCNA, PDCD6, PDCD6IP, PDIA3, PDIA6, PDXK, PEF1, PFN1,
PFN2, PGAM2, PGK1, PHB1, PHGDH, PIAS1, PIK3AP1, PIK3C2B, PIK3CA, PIK3CB, PIK3R1, PIK3R2, PIK3R3, PIP, PKM, PKP1, PKP2, PLCG1, PLEC, PLG, PLOD1, PLOD3, PLS3, PML, PNN,
POF1B, POFUT2, POLR2A, POLR2D, PPA1, PPHLN1, PPIA, PPM1B, PPP1CA, PPP1CC, PPP2CA, PPP2R1A, PPP2R2B, PPP5C, PRDX1, PRDX2, PRDX3, PRDX4, PRDX6, PRKAR2A, PRKCI, PRKDC, PRMT1, PRMT5, PRP4K,
PRPF19, PRPF38B, PRPF39, PRPF6, PRPH, PRRC2C, PSMA6, PSMB1, PSMB2, PSMB5, PSMC3, PSME1, PSME3, PSTPIP2, PTBP1, PTPN11, PTPN12, PTPN18, PTPRJ, PURA, PWP1, QPCT, RAB15, RAB1A, RAB33B,
RAB39A, RAB7A, RADIL, RANBP1, RANBP2, RANBP6, RASSF1, RASSF5, RBBP4, RBBP7, RBM12B, RBM14, RBM15, RBM15B, RBM22, RBM3, RBM34, RBM39, RBM7, RBM8A, RBMX, RBMXL2, RBP4, RCBTB1, RCC1L,
RCC2, RCN2, RDX, RIF1, RNPS1, RO60, RPL10A, RPL10L, RPL11, RPL12, RPL13, RPL13A, RPL14, RPL15, RPL18, RPL18A, RPL19, RPL21, RPL22, RPL23A, RPL24, RPL27, RPL3, RPL30, RPL31,
RPL36, RPL38, RPL4, RPL5, RPL6, RPL7A, RPL8, RPLP0, RPLP1, RPLP2, RPN1, RPS10, RPS13, RPS14, RPS16, RPS17, RPS18, RPS19, RPS2, RPS20, RPS23, RPS24, RPS3, RPS4X, RPS5,
RPS6, RPS7, RPS8, RPS9, RPTN, RRP1, RSL1D1, RTCB, RUVBL1, RUVBL2, S100A11, S100A16, S100A8, S100A9, SAFB, SAFB2, SAMHD1, SCRIB, SDHA, SDHB, SEC23A, SEC24A, SEC24B, SEC24C, SEC61A1,
SERBP1, SERPINB13, SERPINB2, SERPINB3, SERPINB4, SET, SETD2, SF3A1, SF3B3, SFN, SFPQ, SH2D5, SH3PXD2A, SH3PXD2B, SHC1, SIRPA, SLAIN2, SLC25A13, SLC25A3, SLC25A5, SLC25A6, SMARCC2, SMN2, SNRNP200, SNRNP70,
SNRPA, SNRPB, SNRPC, SNRPD1, SNRPD2, SNRPD3, SNRPE, SNRPG, SNX18, SON, SOS1, SOS2, SPINDOC, SPP1, SPTAN1, SPTBN1, SQSTM1, SRC, SRP14, SRP9, SRPK2, SRPX, SRRM1, SRRM2, SRRT,
SRSF1, SRSF10, SRSF2, SRSF3, SRSF4, SRSF5, SRSF6, SRSF7, SRSF8, SRSF9, SSB, SSBP1, SSR4, STAMBP, STBD1, STK3, STK4, STRBP, SUMO2, SUPT16H, SYNCRIP, SYNJ1, TAB1, TAF15, TAGLN2,
TARDBP, TBC1D2B, TCP1, TEC, TECR, TENM3, TEX10, TF, TFCP2, TFG, TGM1, THOC6, THRAP3, TIA1, TIAL1, TIMM50, TJP2, TMED10, TMEM160, TMPO, TNPO3, TNRC6B, TOP1, TP53, TP53BP1,
TPR, TPT1, TRA2A, TRA2B, TRAP1, TRIM21, TRIM28, TRIM41, TSG101, TTYH2, TUBA1C, TUBA3C, TUBA4A, TUBB, TUBB1, TUBB2A, TUBB4B, TUFM, TXN, U2AF1, U2AF2, U2SURP, UBA52, UBC, UBE2I,
UBE2L3, UPF3B, USP7, USP9X, VAV2, VAV3, VDAC2, VIM, VTN, WASL, WBP2, WDR11, WDR33, WDR44, WDR45B, WDR6, WDR77, WIPF1, WIPF2, WIPF3, XRCC6, XRN2, YAE1, YBX1, YLPM1,
YTHDC1, YTHDC2, YWHAB, YWHAE, YWHAG, YWHAH, YWHAQ, YWHAZ, ZBTB38, ZCCHC8, ZFYVE9, ZNF30, ZNF326, ZNF638, ZRANB2

Gene list: RBBP6
retinoblastoma binding protein 6. The retinoblastoma tumor suppressor (pRB) protein binds with many other proteins. In various human cancers, pRB suppresses cellular proliferation and is inactivated. Cell cycle-dependent phosphorylation regulates the activity of pRB. This gene encodes a protein which binds to underphosphorylated but not phosphorylated pRB. Multiple alternatively spliced transcript variants that encode different isoforms have been found for this gene. [provided by RefSeq, Jul 2008] (NCBI Entrez Gene Database, 5930)
Link: http://www.ncbi.nlm.nih.gov/gene/5930
